microRNA set: Hepatitis c
Species: Homo sapiens
Database: miEAA, MNDR precursor

microRNAs (491):
hsa-mir-516a-2, hsa-mir-450a-1, hsa-mir-526a-1, hsa-mir-492, hsa-mir-502, hsa-mir-542, hsa-mir-490, hsa-mir-18b, hsa-mir-873, hsa-mir-1273c, hsa-mir-514a-3, hsa-mir-507, hsa-mir-617, hsa-mir-935, hsa-mir-96, hsa-mir-192, hsa-mir-519b, hsa-mir-320c-1, hsa-mir-1249, hsa-mir-33a, hsa-mir-148a, hsa-mir-378d-1, hsa-mir-1293, hsa-mir-519d, hsa-mir-32,
hsa-mir-1258, hsa-mir-3186, hsa-mir-4306, hsa-mir-624, hsa-mir-378d-2, hsa-mir-1290, hsa-mir-526a-2, hsa-mir-374b, hsa-mir-1266, hsa-mir-941-1, hsa-mir-511, hsa-mir-22, hsa-mir-637, hsa-mir-2355, hsa-mir-1236, hsa-mir-610, hsa-mir-197, hsa-mir-421, hsa-mir-650, hsa-mir-130b, hsa-mir-1296, hsa-mir-592, hsa-mir-1224, hsa-mir-483, hsa-mir-298,
hsa-mir-668, hsa-mir-642a, hsa-mir-93, hsa-mir-9-1, hsa-mir-648, hsa-mir-181a-1, hsa-mir-591, hsa-mir-659, hsa-mir-933, hsa-mir-647, hsa-mir-499a, hsa-mir-660, hsa-mir-302b, hsa-mir-146b, hsa-mir-133a-2, hsa-mir-124-1, hsa-mir-1323, hsa-mir-526b, hsa-mir-596, hsa-mir-320d-2, hsa-mir-521-2, hsa-mir-3148, hsa-mir-153-2, hsa-mir-19a, hsa-mir-129-1,
hsa-mir-608, hsa-mir-138-2, hsa-let-7a-3, hsa-mir-1302-2, hsa-mir-615, hsa-mir-652, hsa-mir-215, hsa-mir-330, hsa-mir-646, hsa-mir-9-3, hsa-mir-516a-1, hsa-mir-331, hsa-mir-544b, hsa-mir-95, hsa-mir-520h, hsa-mir-34c, hsa-mir-598, hsa-mir-611, hsa-mir-1287, hsa-mir-632, hsa-mir-17, hsa-mir-601, hsa-mir-378b, hsa-mir-7-1, hsa-mir-23b,
hsa-mir-335, hsa-mir-487b, hsa-mir-429, hsa-mir-449c, hsa-mir-134, hsa-mir-7-3, hsa-mir-520b, hsa-mir-1302-1, hsa-mir-432, hsa-mir-103b-1, hsa-mir-487a, hsa-mir-612, hsa-mir-671, hsa-mir-136, hsa-mir-489, hsa-mir-593, hsa-mir-885, hsa-mir-2110, hsa-mir-302d, hsa-mir-500a, hsa-mir-3940, hsa-mir-188, hsa-mir-195, hsa-mir-132, hsa-mir-515-1,
hsa-mir-297, hsa-mir-509-2, hsa-mir-376a-1, hsa-mir-1471, hsa-mir-550b-2, hsa-mir-572, hsa-mir-185, hsa-mir-539, hsa-let-7f-1, hsa-mir-138-1, hsa-mir-154, hsa-mir-98, hsa-mir-125b-2, hsa-mir-328, hsa-mir-365a, hsa-mir-583, hsa-mir-548a-1, hsa-mir-544a, hsa-mir-569, hsa-mir-636, hsa-mir-200a, hsa-mir-320a, hsa-mir-661, hsa-mir-455, hsa-mir-365b,
hsa-mir-204, hsa-mir-376b, hsa-mir-518b, hsa-mir-550a-3, hsa-mir-640, hsa-mir-200b, hsa-mir-520g, hsa-mir-27b, hsa-mir-211, hsa-mir-378g, hsa-mir-1302-4, hsa-mir-377, hsa-mir-326, hsa-mir-424, hsa-mir-101-2, hsa-mir-325, hsa-mir-603, hsa-mir-1260a, hsa-mir-221, hsa-mir-216b, hsa-mir-1286, hsa-mir-1302-7, hsa-mir-18a, hsa-mir-503, hsa-mir-378e,
hsa-mir-323b, hsa-mir-545, hsa-mir-411, hsa-mir-760, hsa-mir-711, hsa-mir-409, hsa-mir-1247, hsa-mir-338, hsa-mir-369, hsa-mir-550b-1, hsa-mir-1246, hsa-mir-181b-2, hsa-mir-145, hsa-mir-567, hsa-mir-1231, hsa-mir-133a-1, hsa-mir-218-1, hsa-mir-582, hsa-mir-564, hsa-mir-92a-1, hsa-mir-410, hsa-let-7c, hsa-mir-379, hsa-mir-105-2, hsa-mir-92a-2,
hsa-mir-524, hsa-mir-1271, hsa-mir-3130-2, hsa-mir-517a, hsa-mir-383, hsa-mir-147a, hsa-mir-31, hsa-mir-190b, hsa-mir-103b-2, hsa-mir-663a, hsa-mir-520a, hsa-mir-1299, hsa-mir-378c, hsa-mir-1305, hsa-mir-1234, hsa-mir-135a-2, hsa-mir-381, hsa-mir-10b, hsa-mir-181a-2, hsa-let-7i, hsa-mir-550a-1, hsa-mir-513a-2, hsa-mir-1233-1, hsa-mir-1827, hsa-mir-299,
hsa-mir-152, hsa-mir-513a-1, hsa-mir-744, hsa-mir-505, hsa-mir-15a, hsa-mir-3151, hsa-mir-621, hsa-mir-320b-1, hsa-mir-191, hsa-mir-323a, hsa-mir-641, hsa-mir-214, hsa-mir-590, hsa-mir-548a-2, hsa-mir-4257, hsa-mir-922, hsa-mir-128-2, hsa-mir-485, hsa-mir-512-2, hsa-mir-520c, hsa-mir-301b, hsa-mir-135b, hsa-mir-1909, hsa-mir-941-3, hsa-mir-548d-1,
hsa-mir-1285-1, hsa-mir-454, hsa-mir-1469, hsa-mir-375, hsa-mir-708, hsa-mir-584, hsa-mir-506, hsa-mir-522, hsa-mir-663b, hsa-mir-514a-2, hsa-mir-574, hsa-mir-577, hsa-mir-655, hsa-mir-516b-2, hsa-mir-1301, hsa-mir-874, hsa-let-7e, hsa-mir-302a, hsa-mir-527, hsa-mir-658, hsa-mir-518a-1, hsa-mir-92b, hsa-mir-654, hsa-mir-451a, hsa-mir-942,
hsa-mir-500b, hsa-mir-452, hsa-mir-501, hsa-mir-494, hsa-mir-499b, hsa-mir-320c-2, hsa-mir-1302-6, hsa-mir-194-1, hsa-mir-20b, hsa-mir-518c, hsa-mir-3179-1, hsa-mir-34b, hsa-mir-9-2, hsa-mir-498, hsa-mir-135a-1, hsa-mir-193a, hsa-mir-129-2, hsa-mir-302e, hsa-mir-1285-2, hsa-mir-519e, hsa-mir-423, hsa-mir-3179-3, hsa-mir-513b, hsa-mir-614, hsa-mir-422a,
hsa-mir-1207, hsa-mir-362, hsa-mir-619, hsa-mir-515-2, hsa-mir-519a-1, hsa-mir-345, hsa-mir-484, hsa-mir-194-2, hsa-mir-642b, hsa-mir-361, hsa-mir-218-2, hsa-mir-367, hsa-mir-662, hsa-mir-944, hsa-mir-3196, hsa-mir-320d-1, hsa-mir-139, hsa-mir-1227, hsa-mir-495, hsa-mir-370, hsa-mir-767, hsa-mir-151a, hsa-mir-30e, hsa-mir-589, hsa-mir-200c,
hsa-mir-1322, hsa-mir-523, hsa-mir-324, hsa-mir-339, hsa-mir-378a, hsa-mir-329-2, hsa-mir-10a, hsa-mir-525, hsa-mir-33b, hsa-mir-150, hsa-mir-208a, hsa-mir-337, hsa-mir-193b, hsa-mir-532, hsa-mir-550a-2, hsa-mir-518f, hsa-mir-552, hsa-mir-2861, hsa-mir-517c, hsa-mir-125a, hsa-mir-425, hsa-mir-340, hsa-let-7f-2, hsa-mir-124-3, hsa-mir-451b,
hsa-mir-99a, hsa-mir-433, hsa-mir-1179, hsa-mir-520e, hsa-mir-548a-3, hsa-mir-509-3, hsa-mir-657, hsa-mir-222, hsa-mir-519a-2, hsa-mir-301a, hsa-mir-144, hsa-mir-181d, hsa-mir-124-2, hsa-mir-3130-1, hsa-mir-630, hsa-mir-616, hsa-mir-127, hsa-mir-147b, hsa-mir-382, hsa-mir-376a-2, hsa-mir-7-2, hsa-mir-622, hsa-mir-520d, hsa-mir-1245a, hsa-mir-769,
hsa-mir-181c, hsa-mir-186, hsa-mir-1302-5, hsa-mir-675, hsa-mir-766, hsa-mir-493, hsa-let-7g, hsa-mir-103a-1, hsa-mir-938, hsa-mir-450b, hsa-mir-758, hsa-mir-571, hsa-mir-320e, hsa-mir-1202, hsa-mir-106b, hsa-mir-128-1, hsa-mir-514a-1, hsa-mir-557, hsa-mir-190a, hsa-mir-1275, hsa-mir-575, hsa-mir-570, hsa-mir-510, hsa-mir-625, hsa-mir-941-4,
hsa-mir-627, hsa-mir-519c, hsa-mir-548b, hsa-mir-371a, hsa-mir-1302-3, hsa-mir-106a, hsa-mir-628, hsa-mir-302c, hsa-mir-1256, hsa-let-7a-2, hsa-mir-181b-1, hsa-mir-504, hsa-mir-516b-1, hsa-mir-629, hsa-mir-1233-2, hsa-mir-3179-2, hsa-mir-125b-1, hsa-mir-384, hsa-mir-518a-2, hsa-mir-300, hsa-mir-599, hsa-mir-1183, hsa-mir-187, hsa-mir-183, hsa-mir-205,
hsa-mir-633, hsa-mir-302f, hsa-mir-223, hsa-mir-320b-2, hsa-mir-148b, hsa-mir-140, hsa-mir-153-1, hsa-mir-329-1, hsa-mir-718, hsa-mir-141, hsa-mir-99b, hsa-mir-212, hsa-mir-551a, hsa-mir-497, hsa-mir-1915, hsa-mir-210, hsa-mir-1245b, hsa-mir-1297, hsa-mir-363, hsa-mir-378f, hsa-mir-217, hsa-mir-1302-8, hsa-mir-518e, hsa-mir-105-1, hsa-mir-103a-2,
hsa-mir-26a-1, hsa-mir-765, hsa-mir-548d-2, hsa-mir-26a-2, hsa-mir-508, hsa-mir-101-1, hsa-let-7a-1, hsa-mir-1228, hsa-mir-450a-2, hsa-mir-488, hsa-mir-346, hsa-mir-1229, hsa-mir-19b-1, hsa-mir-449b, hsa-mir-635, hsa-mir-25, hsa-mir-378i, hsa-mir-1303, hsa-mir-216a, hsa-mir-602, hsa-mir-208b, hsa-mir-600, hsa-mir-100, hsa-mir-3163, hsa-mir-548c,
hsa-mir-151b, hsa-mir-595, hsa-mir-605, hsa-mir-373, hsa-mir-378h, hsa-mir-202, hsa-mir-521-1, hsa-mir-19b-2, hsa-mir-198, hsa-mir-509-1, hsa-mir-374a, hsa-mir-520f, hsa-mir-512-1, hsa-mir-513c, hsa-mir-1180, hsa-mir-561
